Disease: low molecular weight proteinuria with hypercalciuric nephrocalcinosis
Species: Drosophila melanogaster
Database: Alliance of Genome Resources disease annotations
Description: A Dent disease characterized by elevated levels of low molecular weight proteins in the urine, hypercalciuria, and nephrocalcinosis that has material basis in hemizygous or homozygous mutation in the CLCN5 gene on chromosome Xp11.22.
Identifier: DOID:0111815
Synonyms: low molecular weight proteinuria with hypercalciuria and nephrocalcinosis
Parent terms: is a Dent disease; is a nephrocalcinosis; is a Hypercalciuria
Evidence codes: IEA electronic annotation

Associated genes (1):
- ClC-c (Chloride channel-c): implicated, CEA (P{GD1663}unspecified) PMID:38233994 | implicated via orthology, IEA based on CLCN5 (Hsa)
